PMC6745919-hs9-3-e270-s001.xlsx-Supplemental Table 2-MS-275 Up
Homo sapiens, Enrichr library Rummagene signatures

Study: PMC6745919
Set type: gene sets mined from supplementary tables of open-access papers
Resource: https://rummagene.com/

Labelled up (395):
A1BG, ABCA3, ABCG1, ACE, ACKR2, ACOT4, ACP5, ACVRL1, ADAM11, ADAT3, ADCY4, ADCY6, ADGRL1, AEBP1, AIF1L, AIFM2, ALOX15B, ALPK3, AMHR2, ANGPTL6, ANKRD34A, ANKRD63, AOC1, APBB1, ARG2,
ARHGEF25, ARL10, ARMCX2, ASAP3, ASIC1, ASPNAT, ATL1, ATP1A3, B3GNT7, B3GNT9, BATF2, BCAM, BCAR1, BEGAIN, BEX1, BEX2, BMERB1, BRSK1, CA11, CACNB3, CAND2, CAPN11, CASKIN2, CASTOR1, CAVIN1,
CBARP, CCDC136, CCDC181, CCDC85C, CCR7, CCR8, CD22, CD276, CD300LG, CD52, CD7, CD72, CD9, CDC42EP1, CDCP1, CDK15, CDK18, CDKN2A, CDO1, CDR2L, CERS4, CES3, CGN, CGREF1, CIB2,
CKB, CLDN2, CLDN7, CLEC4G, COL27A1, COL8A2, COLQ, CPNE7, CPS1, CRABP1, CX3CR1, CYP1A2, CYP4F22, CYP4F3, DBN1, DDN, DEGS2, DENND6B, DHRS9, DIRAS1, DLG3, DLL1, DNAAF3, DNM1, DTX3,
DUSP15, ECEL1, ECHDC3, EEF1A2, EFEMP2, EFNA1, EGFR, EGR1, EHD2, ELN, ENO2, EPHA5, EPOP, EREG, ESAM, ETNK2, ETV4, EVA1C, FAM131B, FARP1, FBLN1, FBLN2, FBXO16, FBXO44, FCER2,
FCGR2A, FCGR2B, FCGR2C, FCMR, FGD1, FGF11, FHL2, FKBP10, FKBP1B, FN3K, FSCN1, FSD1, FXYD6, FXYD6P3, FZD7, GABBR1, GAMT, GATA1, GCNT3, GDPD1, GIPC3, GIPR, GJC1, GLIS2, GLS2,
GMPR, GPR15, GRIK5, GXYLT2, HIP1R, HOGA1, HS6ST2, IGFBP4, IL2RA, IQSEC2, ISL2, ISYNA1, ITGAD, ITGAX, ITGB7, ITPR3, KCNH3, KCNJ12, KCNJ18, KCNN2, KCTD17, KDELR3, KIAA1671, KIF21A, KIF5A,
KIFC2, KIRREL1, KLC2, KLF8, KRT8, LAMA5, LAMB2, LAYN, LCE3A, LCE3B, LCE3C, LCE3D, LCE3E, LDHD, LDLRAD2, LDOC1, LGALSL, LIF, LPAR5, LRFN1, LRRC61, LSR, LTBP3, LURAP1, LYNX1,
LYNX1-SLURP2, MACROD1, MAMLD1, MAPK13, MATCAP2, MDFI, MEI1, MEIS3, MEIS3P1, MEIS3P2, MELTF, METRN, MEX3A, MEX3D, MFAP2, MGAT3, MLLT11, MORN4, MPP2, MPV17L, MRC2, MTMR11, MUC16, MUC4, MYBPH,
MYL4, MYO1A, MZB1, NDN, NEURL1, NFATC4, NHERF2, NHSL3, NKD1, NLGN2, NNAT, NOTCH3, NPHP3, NPTX1, NPW, NRARP, NRXN2, NTN1, NYNRIN, OLFML2A, OOSP1, OTUD7B, P3H3, P4HA2, PANX2,
PAPLN, PCGF2, PCSK6, PDE4A, PDE9A, PECR, PEG10, PELI3, PERP, PFN2, PGGHG, PIGR, PLEKHA4, PLEKHA6, PLEKHB1, PLEKHH2, PLEKHH3, PLPP1, PLVAP, PMEL, PNMA2, PNMA3, PNPLA3, POU2AF1, PRF1,
PROCR, PROX2, PRPF40B, PRR7, PSD, PTCH2, PTK7, PTMS, PTP4A3, PTPN14, PTPRF, PTPRU, PYCR1, QPRT, RAB11FIP4, RAB11FIP5, RAMP1, RASL10A, RASL10B, RCOR2, REEP2, RGL3, RGS16, RHOC, RIMS3,
RINL, RNF157, RNF208, ROBO3, RSPO4, RTKN, RTN2, RTN4RL2, RUBCNL, S100A7, S100A7A, S100A7P3, SACK1A, SACK1H, SALL2, SARM1, SCAMP5, SELENOM, SELP, SEMA4G, SEMA6B, SEMA7A, SERPING1, SEZ6L2, SFRP5,
SHF, SHFL, SLC16A11, SLC22A17, SLC24A4, SLC25A23, SLC25A27, SLC2A10, SLC30A3, SLC44A2, SLC4A8, SLC9A5, SMPDL3B, SOCS1, SPACA6, SPAG4, SPINT1, SPINT2, SPOCK2, SPRED3, SPRR2A, SPRR2B, SPRR2D, SPRR2E, SPRR2F,
SPRR2G, SPRR3, SRC, SRRM3, SSTR2, SSTR4, STARD10, STX1B, SUSD3, SV2A, SYDE1, SYN1, TAFA2, TAMALIN, TCEA3, TCN2, TEAD4, TIE1, TMEM140, TMEM25, TMEM38A, TMEM63C, TNFSF12, TNFSF12-TNFSF13, TNFSF9,
TNNT1, TP53I11, TRIM46, TRIM47, TRIP10, TSKU, TSPAN10, TSPAN7, TTYH1, TUBB4A, VANGL2, VSIG10L, WNK2, XKR5, YPEL4, ZFHX2, ZNF219, ZNF358, ZNF444, ZNF488
